# PMC6510784-41598 2019 43512 MOESM3 ESM.xlsx-Sup Table 3-Sup Table S3 Deltas Between BRAF Positive And BRAF Negative Tumors And NRAS Positive And NRAS Negative Tumors Respectively BRAF

Organism: Homo sapiens
Source: Enrichr library Rummagene kinases
Set type: gene sets mined from supplementary tables of open-access papers
Resource: https://rummagene.com/

Genes (1654):
BUB3, PPP2CA, NDUFA7, MYH9, RPS16, EIF3E, NAMPT, RPLP0, TUFM, TOMM22, EMD, PSMB9, HNRNPA0, UBXN4, EIF3I, ACSS1, ACSL3, CBR1, TRA2B, CUTA, SRSF5, NIPSNAP2, LCP1, RPS12, KRT8,
NPM1, ITIH1, PSMB6, MFAP4, RPA3, TAGLN, PIN1, YWHAB, SCFD1, EIF3K, SAFB, CKMT1A, RBM14-RBM4, BLVRA, PSMD7, HSPE1, CAD, DDX5, RPS13, KRT16, EEF1D, SFN, RAB2A, ERMP1, NDUFB6,
SNX5, BCAN, FKBP11, TSLIG3B, EIF4H, SDCBP, HADH, ACTR3, PSME1, CTNND1, FLNA, PRDX3, SUCLG2, SACM1L, IDH3A, MDP1, UBXN1, RCC1, CSTA, SNRPF, PGM1, ARF1, TUBB4B, ALDH1B1, PPP1R14B,
BRK1, NDUFC2, SNURF, CD2AP, BLVRB, ILKAP, TXNDC5, RCN2, AP2B1, DCT, MNDA, DDX46, FGB, COPS3, GET3, RAB7A, PSMC6, DHRS4L2, ARCN1, NPEPPS, FEN1, LRPAP1, IGBP1C, ANP32A, GUSB,
GALK1, BAG6, TPSAB1, CLU, RPSA2, RPS27A, FARSB, MPST, GSS, DDX1, SNU13, RPSA, RAB1B, GPS1, HINT2, TOR1AIP1, VIM, RTN4, ACIN1, PPIL1, SNW1, ANXA7, DLAT, DYNLRB1, BLOC1S1,
AK1, H1-10, REXO2, CYP27A1, CORO7, PRKDC, RPL28, DHX30, RPRD1B, TOMM6, FKBP1A, RACK1, DPYSL3, PDAP1, SERPINE2, LGALS9, RAP1A, ALAD, PMEL, FDPS, HADHA, VAT1, ARHGDIB, GRHPR, HUWE1,
TMOD3, HLA-DRB1, LGALS9C, LGALS9B, SLIRP, TMA7B, CPNE1, TMEM43, UFC1, NAP1L1, WARS1, CYC1, PSME3, RPS21, PFDN6, PRDX1, ETHE1, PSMD3, FKBP1C, GCA, LRRC59, NDUFS1, ALDH16A1, ARG1, HCLS1,
HNRNPUL1, TSNAX, FMOD, SGSH, THRAP3, RPS18, ATP5PB, RAB5B, SFXN3, DNM1L, RAB6A, TPM1, ATP6V0D1, FIP1L1, EIF2S3B, HYOU1, FAHD2B, IDH2, PDCD4, FUS, ST13, SMARCA5, NUTF2, DPYSL2, MAVS,
GATD3, PRDX6, CCT6A, UBA1, S100A1, BOLA2B, SNRPA, EIF4A2, ILF3, METAP2, NIPSNAP3A, SRSF4, PRKAR1A, HSPD1, EIF2S3, ACO1, GAA, ACOT1, ATP5MGL, RHOA, ATAD3B, GADD45GIP1, FDXR, EIF3B, SPARC,
AGTRAP, ALDOA, H1-0, HSP90AB3P, TIMM9, AKR1C2, FAM120A, NDUFB10, S100B, SRP9, AK2, RPS24, SEC61B, KRT6C, MYO1D, RPS3, KRT2, ACAA1, CCT5, PPP1R7, RO60, KRT14, COL4A2, PSMB8, PRP4K,
THUMPD1, NDUFS7, AARS1, VWA1, ENY2, DDX6, HSPA5, PSMB5, CALM1, EEF1G, MTA2, GGH, RALB, PPIF, ZNF207, ADH5, AMPD2, TWF1, ISOC2, HMGN2, ATP5ME, PRDX5, SF3B2, PDLIM7, RBM42,
MAPK3, RPS2, NSFL1C, PAFAH1B3, APPL1, ACLY, RPS7, RPN1, CACYBP, SLC25A12, RBM39, KHDRBS1, HDHD5, TCOF1, H1-4, CKMT1B, FABP5P3, HSD17B4, DYNC1I2, PPP1R12A, PFKL, SERPINB1, PPP1CA, GSN, CYFIP1,
HEXB, PITPNB, RPL6, FTL, CLIC1, CIRBP, SDHA, ELANE, EPRS1, SPCS2, SMS, SCP2, CRYAB, CAT, ACOT2, PRMT5, TIGAR, HSD17B10, GPNMB, S100A10, LEMD2, COL12A1, NUCB1, SEPHS1, RAC2,
ACTN1, FECH, FARSA, RPS20, SFXN1, MRPL13, VDAC1, RPL35A, PEBP1, COASY, TOM1, YBX1, NAXD, USP39, UAP1L1, ATP1A1, GLO1, RPL18A, CCT2, ETFA, RPL23, IMPA1, ELOC, PTPRF, COL6A2,
EIF5, IMMT, ACADM, S100A4, SQOR, PNN, EEF2, RPS15A, ABHD14B, LRRFIP1, RPS29, FKBP10, SUGT1, BDH2, ORM1, RAMAC, ALDH6A1, DCLK1, A1BG, CRYZ, SRSF7, SNX12, CHCHD2, APOA2, STIP1,
MAT2A, COPB2, RABL6, ITGB1, COPA, PLIN1, QDPR, NUDT21, LAP3, FKBP4, RPL36, EIF5A2, CDC42, CAPZB, ADSS2, CCAR1, TNPO1, BPNT1, HLA-DRB3, FAHD2A, FABP5, HNRNPD, CPVL, RPN2, UBE2L3,
XRN2, FN1, GPX1, CP, UQCRB, PPP3CA, F13A1, ALB, MCCC1, DES, RPL7A, PDHA1, COX6A1, AOC3, IST1, RAB10, RAB38, NASP, DIABLO, MAT2B, AKR1C4, TWF2, CLIC4, TBCA, CCS,
PFDN2, CMAS, ZYX, UPF1, CSDE1, EIF3L, IGF2BP2, USP14, HSP90AA4P, IPO9, NIPSNAP1, UBAP2L, PCNP, TTC9C, MTHFS, CTNNA1, PFN1, ZNF326, EIF3F, MYL12B, COL1A2, DCN, PGAM1, DAZAP1, FUBP1,
HSPG2, LANCL1, RPS5, RPL32, HDAC1, ACY1, SLC7A5, ABCE1, SRI, TOMM70, SETSIP, CALD1, THY1, HDGFL3, NFS1, IQGAP1, SNRPE, VAPB, MACROH2A1, TMSB4X, PSMF1, MECP2, SNX6, GNPDA1, PYCARD,
SAMM50, PKM, STXBP1, VAMP8, PLS3, RPL17, RAB1A, CNP, PRKCSH, U2AF2, MTCH2, KRT10, LTA4H, APRT, YAP1, GBP1, SRP68, PGAM4, FABP4, CAP1, ANXA6, CNN3, EPHX1, PMPCA, SUMF2,
TYRP1, CSTB, RPL30, RBM14, HSPH1, PSMC4, NME2P1, RPL19, RNMT, OGFR, NAGK, DSP, HSP90B2P, CBR3, HDGF, RPS23, PIP4K2A, CLTA, TOP1, NUDC, RPL31, ATP5PD, CLTC, RPL21, MYH10,
RPS11, ARPC2, POLR1D, DDX3X, EIF2A, MIF, BRIX1, MSN, CCT8, TSTD1, RAB5C, SLC25A5, TRIM28, ADSL, PDIA6, HACL2, ATP5F1C, SERPIND1, PFAS, CORO1B, DCXR, PLIN3, POP7, NDRG1, SNAP29,
COPS4, CAPZA1, HCFC1, COL14A1, MDH1, SCAMP3, ISYNA1, TPD52L2, EIF3J, TARS1, PITRM1, NOP56, BPHL, MRPS23, RBBP4, MAP4, HK1, COX5A, VCP, ACTC1, APOE, RPL9, ARPP19, ELOB, RARS1,
DUT, EML2, STRAP, MCCC2, TAP1, AKR1C1, DCTPP1, CHMP2A, POLE3, THEM6, UBE2V2, SERPINB6, EEF1E1, CMA1, COX5B, GPD2, ANXA1, TFAM, ALDH4A1, IARS2, EIF5B, LGALS7, ATP6V1H, ALDH18A1, GNAS,
RAB18, ILF2, DDAH2, PRDX4, TAGLN2, HADHB, ANP32E, PCBP2, ENDOD1, BOLA2, HNRNPCL2, ATP6V1A, NAXE, AMDHD2, ADI1, CBX3, PPT1, TTR, SET, COX6C, TPP1, SERPINA1, LMNA, GNAI2, KRT6A,
DHRS7, ETF1, UCHL5, ARL6IP4, MYG1, SRSF6, CSNK2A1, MFGE8, ABHD16A, SLC35F6, HBA1, FAF2, FNTA, SNRNP200, MTAP, PRPF31, TXNDC17, PSPH, DCTN2, NDUFA13, PREP, RPS9, API5, ARPC3, DHX9,
EIF2S1, FTH1, TNC, PNP, PGRMC1, TCP1, NELFE, HNRNPCL4, EIF6, ARPC4, LDHA, ACSL1, HNRNPL, PRPF6, SNRPN, STOM, NUCLEOLIN, FSCN1, KRT19, TMED10, PAFAH1B2, ANP32CP, DPP3, ALDH9A1, MRPL2,
RHOG, NDUFS3, SEC13, ATXN2L, HAGH, G3BP2, TMPO, CHD4, RBM4, EMC1, PCBP1, NOP58, CORO1C, HS1BP3, PSMA6, ENO1, HLA-DRB5, COLGALT1, CYRIB, RANBP3, ARFIP1, EIF1AX, DDX17, QKI, HNRNPA2B1,
EPB41L2, NME2, SSB, RAB8A, PKN1, PGK1, DDX47, USO1, GRB2, SARNP, NSUN2, ERP44, EIF4A3, C3, ACADVL, PDCD6IP, OSGEP, MRPS14, CLINT1, NEK9, DHRS4L1, CTNNB1, ERH, KRT1, AFG3L2,
LMNB2, C1QB, RPL23A, RAN, PQBP1, PDXP, RBM12, GRPEL1, POSTN, SRSF1, CAPG, GUK1, RRP9, SMC3, RPL27A, MAN2B1, GIGYF2, HIGD1A, TP53BP1, UBA3, FABP3, CCDC86, UQCRC2, AP2A1, CDV3,
MRPL14, VTN, MRE11, KCTD12, KRT79, COL6A1, SRSF2, PSAT1, TLN1, CCT7, EIF1AY, GAS7, KRT7, OXCT1, VASP, TMED9, GART, EHD4, RAB5A, SRSF10, SLC25A24, PPIA, SCCPDH, SNX3, GALM,
GLUL, MYL6, PTBP1, SEC23A, RPS25, GPI, CNN2, ATP5MG, UBE2NL, PGM2, LONP1, FBL, ANXA3, GSPT1, BAX, PELP1, B2M, CEP170, PPA1, ARHGDIA, PYM1, HLA-DRA, CBX1, POLR2E, PHGDH,
CD44, RPLP0P6, PDHB, SPACDR, AIP, SRPRB, RPL11, TUBB, MVP, HMGB1, ACOT9, ATP5PF, MYO1C, EFTUD2, MYO5A, PGM3, ATP5F1A, ATP5F1EP2, C1QBP, ITGB2, AKR7A3, HSPB1, PSMC1, RALY, PSMB2,
PSMB3, TPM4, ZC3HAV1, ACTR1A, TPT1P8, DEK, YWHAG, IARS1, LGALS7B, RPS6, KNG1, PDIA3, DBI, SH3BGRL, TBL2, PRRC2C, RPL3, ATP5PO, DDB1, ALDOC, KPNB1, DHX15, SCAMP2, VPS4B, DDOST,
EZR, GOT2, SART3, TMA7, XPNPEP1, PGAM5, GAPDH, TOMM5, CCT3, AKR1C3, EIF4B, EIF3C, PSIP1, DNPH1, CALML5, PDCD6, HNRNPA1, NIT2, ADRM1, HSPB6, LASP1, BTF3L4, PACSIN2, FKBP3, PSMA3,
SAFB2, PSMA7, LARP1, NUP35, PPP1CB, PTPN1, RPL4, RNH1, PLRG1, GNA13, MLEC, JCHAIN, VAPA, UQCRC1, MFAP1, TAP2, PUF60, NES, CHTOP, NDUFA9, TIMM50, HPX, SPTBN1, HARS1, SMARCA4,
ATP2A2, TPM2, TYMP, HBD, EIF3CL, AKR1B1, FAH, TST, PFN2, MRPL46, CRK, VPS26A, GCDH, SLC2A1, CNN1, RBBP7, LGALS1, EIF4G1, PFKP, GMPS, HSPA2, GTF2F1, VAMP3, SF3A3, CPSF7,
CSTF2, CA2, SERPINB3, PHB1, PDS5B, AP1B1, LTF, RBX1, NARS2, TIMM8B, RPL34, NDUFAF3, LYZ, HNRNPM, SCARB2, HP, RCN3, NACA, PLOD3, NONO, ACAT1, MYDGF, MRPL18, SBDS, BCAS2,
CALR, CDC37, PRELP, PSME2, PAICS, AKR7L, RAB11B, PPCS, SHMT2, VPS35, PRPF8, CAPRIN1, S100A9, GSTO1, ATP5IF1, MRPL15, POLR1C, HBB, RAB27A, HNRNPA1L2, WIPF1, ALYREF, ATOX1, SON, SUPT16H,
RPS19, PABPN1, KRT5, GLOD4, TOLLIP, PA2G4, MRPL11, SSR4, HMGA1, ENO2, MFF, SNX1, TPM3, EDF1, PARP1, TUBB4A, NTPCR, USP5, ATP5F1E, RPS3A, TRIM29, MDH2, CTSG, UBE2N, RPL14,
UMPS, TMSB10, CS, COPG1, XRCC1, CTSB, KRT17, FLII, RPL5, MYADM, PFKM, EPPK1, SSRP1, MCAM, PSMC3, RPA1, STOML2, NUDCD2, SERBP1, DDRGK1, HNRNPA1L3, XRCC6, SRP14, DPP7, YBX3,
TARDBP, SSBP1, CASP3, RPL29, PGD, TIMM10, ARHGEF2, SORT1, RPL22, PTPA, CYCS, TGM2, JPT1, APCS, OTUB1, GBP3, PDXK, OSTF1, SF3B1, RAC1, RPS4X, NAP1L4, UGDH, ATAD3A, S100A13,
PFDN1, VARS1, MESD, CNPY2, RPL12, ARL6IP5, EIF2S2, RPS26P11, SNRPD1, FERMT3, RPS17, CALU, VTI1B, ATP6V0A1, PLEC, COPZ1, RNPEP, DDX39B, RIC8A, AKR1A1, WDFY1, APOC3, H2AC18, SSR3, TALDO1,
ATIC, SLC4A1, RAB1C, APOL2, ETFB, POLDIP3, SERPINF1, SNRPD3, STUB1, TUBB6, SEC22B, DSG1, NUP155, RPL27, TPI1, MAPK1, FOXK1, PRKAR2A, HMOX1, APOA4, DDX23, ATP6V1E1, PRPSAP2, DARS1, GNG12,
HIBCH, RUVBL2, PRDX2, GLUD1, PTPN11, CPA3, PSMD12, PNPT1, TCEAL3, ANXA11, HSPA1B, COMT, PURB, H2BC1, MCM5, PRKRA, PSMC5, NAPRT, SELENBP1, PMPCB, RBM3, HPR, MCM3, H1-5, HNRNPH3,
RPS28, FAU, PSMA1, ADD1, PML, SEC24C, OCIAD1, ASPH, TGFBI, UGGT1, NDUFB5, HSPA8, SNRPD2, EWSR1, AARS2, RPL26, TRA2A, EPS8, TFG, PRPF19, UBE2D3, BCLAF1, DFFA, ESD, SNRPA1,
SF3A1, PPIB, APEX1, TFRC, FKBP9, KRT33A, NDRG2, CNOT12, G6PD, BTF3, TTLL12, VAMP2, NDUFS2, CASP1, BGN, LAD1, RAB21, TXNRD1, VCAN, COMP, IDH3B, AKR7A2, IMPDH2, LGALS3BP, DYNC1H1,
CDC5L, ANXA5, HNRNPH2, COL18A1, ACTN4, CCAR2, ADAR, DUSP3, LSP1, ECHS1, CALML3, HSPA4, CHCHD2P9, KTN1, GANAB, EIF2B2, RPS26, CTSZ, HSP90B1, EBNA1BP2, SRM, NAGLU, RPL37AP8, SNRPGP15, H2AZ2,
TXNL1, PTBP3, MT-CO2, PSMB4, YWHAQ, PKP1, SNAP23, PGLS, SFPQ, SERPINA3, EIF4A1, DCPS, FUBP3, YWHAH, STMN1, SERPINB9, KRT15, PSPC1, HNRNPU, DDX42, JUP, PRCP, GNS, OLA1, TMEM109,
GTF2I, CYB5R1, RBMX, STAT1, GNG2, SF1, ASAH1, SERPINC1, ADPRS, NME1-NME2, SOD2, ATP5F1B, ACAA2, CKAP4, FIS1, ACTL6A, BCAP31, MTHFD1, SUB1, FLOT1, OGN, APOL1, SRRM2, SORD, HNRNPUL2,
ORM2, LETM1, PABPC1, XPO1, TUBB3, RRBP1, BANF1, HINT1, UBA2, MYL12A, NHERF1, HMGB2, MOGS, CDK2, ANXA2P2, UQCRFS1, GLB1, NUMA1, RPS8, RPL7, KRT75, CMPK1, HLA-DRB4, PURA, SF3B3,
SNCA, TAPBP, COPS8, SLC25A13, PLD3, RAB6C, NUCKS1, ACADS, SMC1A, PCNA, PRPF3, ATP6V1D, ATP6V1B2, P4HB, CYB5B, TXN, MARCKSL1, SERPINH1, COX4I1, MYH14, P4HA1, CLPP, FLNB, KARS1, TAF15,
ARPC1B, RNPS1, ARHGAP1, PSMD1, UQCRQ, ME2, PIR, TIA1, LRPPRC, PCMT1, CAND1, CNDP2, CYB5A, SPR, PHB2, SOD3, PGRMC2, CSNK2A3, ATAD3C, RDH11, MRPS34, PSMB10, LGALS3, GBP2, TRAP1,
ECH1, KGD4, RPS14, STARD10, ESYT1, APMAP, MTDH, CRIP2, UBE2G1, XRCC5, HACD3, CHMP4BP1, RPS10, GBE1, NOP10, MCM7, CAPNS1, FLG2, PARK7, RPL13, HNRNPCL1, FH, GLYR1, ATP2B4, GDI2,
SZRD1, ERP29, HIBADH, MCRIP1, GAPDHS, PYHIN1, WDR81, CTBP2, RPL18, ITIH2, DNASE2, KHSRP, ALDH7A1, CORO1A, PPP1R18, PSMB1, EHD2, RPL26L1, MMGT1, SERPINB4, AHSA1, MAPRE1, H1-2, SPTAN1, H1-3,
APOA1, YLPM1, SH3GL1, PPP1CC, UBQLN1, CBX5, CPSF6, APEH, PABPC3, PDLIM1, SRSF3, ACTR2, MTPN, PSMD14, NDUFV1, SLC25A3, DPY30, SH3BGRL3, OPA1, ABCF1, GFUS, ACP5, NANS, DLST, PRMT1,
SRSF9, ACP1, HTATSF1, HNRNPK, NDUFB8, RAB6D, ADPGK, GMFB, LAMTOR1, SPAG9, KRT9, RPL15, TMX1, NDUFB4, TARS2, HSP90AA1, RUVBL1, AGA, TPSB2, UBA5, LIMA1, SHPK, PTGES2, SNRPG, PSMA4,
CAPN1, DR1, CCDC124, DPM1, TKT, TF, EPB41L3, SYNCRIP, CAPZA2, TP53RK, EML4, WASF2, ANXA4, NIBAN2, HEBP1, CYB5R3, CSE1L, HNRNPAB, SCO1, S100A8, TBCB, COA3, GSTK1, MATR3, LRRC47,
CA1, HP1BP3, BYSL, COX6B1, RPL38, HNRNPR, EXOSC6, DECR1, ARPC5, LUM, CTSA, STX7, SND1, CANX, RPL24, TUBA4A, IK, COL1A1, LYPLA1, PMVK, SLC3A2, WDR1, IGBP1, PYGB, CSK,
RPL8, FGA, CTTN, ST13P5, ELAVL1, NCLN, GLUD2, ST13P4, GNL1, DHRS4, STAT5A, LUC7L2, AHCY, HDLBP, FASN, H2AC21, PTMS, DDT, DTD1, COTL1, TSN, ILK, MAGED2, ITIH4, CFL1,
OGDH, PPP2R1A, RTCB, YWHAZ, LRP1, DDTL, EIF3D, SNRNP70, HSP90AB1, HBA2, PBDC1, PSMA2, ABHD11, UGP2, ATP6V1G1, LDHB, CDKN2AIP, S100A11, PYGL, SAE1, SAMHD1, LSM3, NDUFC2-KCTD14, ABI1, GSTP1,
AK3, PDIA4, TKFC, SOD1, PPM1F, FXR1, DNAJC8, MRPL23, AHNAK, RNASET2, CCDC50, LMAN1, PSMA5, EIF3A, CAVIN3, AZGP1, SELENOH, ECI1, CSPG4, HNRNPA3, GDI1, SYNM, COL6A3, STT3B, DNAJB1,
LAMB2, PSMD2, GCN1, ACOT7, NUP93, SF3B5, PRKAA1, CIAO2B, AIFM1, PPM1A, SEH1L, VCL, SH3GLB1, HEXA, CLCN7, CSRP1, LSM12, CHCHD3, PHPT1, COL7A1, CTSD, ALDH1A1, VDAC2, TCEA1, NSF,
LMNB1, TCHH, NARS1, RPL13A, TCEAL5, RCC2, GOT1, YWHAE, CCT4, TPT1, CAVIN1, SLC25A1, IDH1, A2M, RANBP1, RPL37A, TIMCC, DNAJA3, IVD, DDX21, PAK2, DBNL, ARL8B, HNRNPF, MAP2,
ANXA2, ACO2, CTBP1, G3BP1, COPE, DKC1, NIPSNAP3B, RAMACL, TPPP3, UBE2L5, MDC1, ATP5F1D, ACAT2, RPLP2, RPL10A, HNRNPH1, TMED4, DLD, H2AC19, NNT, CDK5RAP3, RENBP, EFHD2, FGG, MTERF1,
NAA10, CHMP4B, KRT6B, PTMA, PSMD11, PSMC2, MTCH1, NDUFA2, STAT3, STT3A, UQCRFS1P1, HNRNPC, PCK2, SLC25A11, SRRT, MGST3, TRMT112, RAB14, PSMD6, ALDH2, MPO, TOMM34, SLTM, HSPA9, ANKS1A,
NADK2, WRNIP1, S100A6, SNX2

Study: PMC6510784
